Cell type: Mast cell, Esophagus
Species: Homo sapiens
Database: CellMarker 2.0
Cell Ontology: CL:0000097
Papers: scRNA-seq assessment of the human lung, spleen, and esophagus tissue stability after cold preservation. Genome biology 2020 (PMID 31892341) | Mast Cell Infiltration Is Associated With Persistent Symptoms and Endoscopic Abnormalities Despite Resolution of Eosinophilia in Pediatric Eosinophilic Esophagitis. The American journal of gastroenterology 2020 (PMID 31913192) | Clonally expanded, GPR15-expressing pathogenic effector T H 6 cell are associated with eosinophilic esophagitis. Science immunology 2021 (PMID 34389613)
Tissue: Esophagus
Condition: normal

Marker genes (3):
- CPA3 (carboxypeptidase A3): experiment (PMID 34389613)
- TPSB2 (tryptase beta 2): experiment (PMID 31892341)
- tryptase: experiment (PMID 31913192)
